Set: nhr-111
Species: Caenorhabditis elegans
Database: WormEnrichr library PPI Hubs BioGRID 2018
Set type: interaction partners of the named gene

Genes (65):
abcf-1, bir-1, C04F5.8, C27H5.2, C36B1.11, col-93, cut-2, D1054.8, die-1, emre-1, F08G2.5, F13H8.6, F25H9.2, F32D8.3, F39H12.1, F49H12.3, flh-1, gad-1, gei-4, gls-1, gst-19, hrpc-1, hsp-1, kcmf-1, lec-1,
let-413, memi-2, memi-3, mig-6, mrt-2, ncl-1, ndub-10, nhr-111, ntl-2.1, pbs-6, pdr-1, pyk-1, rabn-5, rpa-2, rpl-18, rpoa-1, scrm-1, sdz-38, slfl-3, slfl-5, spd-5, spk-1, spt-4, ssl-1, suca-1,
T06G6.3, T10B11.5, T20D4.4, tmem-145, trap-4, ubql-1, ubxn-1, unc-44, vab-3, wwp-1, Y119C1A.1, Y47G6A.15, Y54F10AM.7, Y71G12B.27, ZK849.1
